# RNA polymerase II core promoter sequence-specific DNA binding

Organism: Homo sapiens
Source: Gene Ontology annotations
Aspect: molecular function
Evidence codes: IBA biological aspect of ancestor; IDA direct assay; IEA electronic annotation; IMP mutant phenotype; IPI physical interaction; NAS non-traceable author statement

Binding to a DNA sequence that is part of the core promoter of a RNA polymerase II-transcribed gene.

Genes annotated directly (15):
- FOS (Fos proto-oncogene, AP-1 transcription factor subunit): enables, IMP PMID:10704222
- GTF2A1 (general transcription factor IIA subunit 1): enables, IDA PMID:29111974; IBA
- GTF2A1L (general transcription factor IIA subunit 1 like): enables, IBA
- GTF2B (general transcription factor IIB): enables, IDA PMID:10619841; IDA PMID:16230532; IDA PMID:7675079; IDA PMID:9420329; 1 more
- H2AZ1 (H2A.Z variant histone 1): enables, IDA PMID:19633671; IDA PMID:23637611
- H3-3A (H3.3 histone A): enables, IDA PMID:19633671
- HDAC1 (histone deacetylase 1): enables, IDA (has input MME; occurs in neuron; has input MME; occurs in endothelial cell of umbilical vein) PMID:19057576
- POU2F1 (POU class 2 homeobox 1): enables, IMP PMID:10541551
- RELA (RELA proto-oncogene, NF-kB subunit): enables, IDA (has input CXCL8) PMID:21343296
- RFX7 (regulatory factor X7): enables, IDA PMID:29967452; IEA
- RUVBL2 (RuvB like AAA ATPase 2): enables, IDA PMID:23637611
- STAT1 (signal transducer and activator of transcription 1): enables, IDA PMID:23386060; IDA PMID:28753426
- TAF1 (TATA-box binding protein associated factor 1): enables, IMP PMID:25412659
- TBP (TATA-box binding protein): enables, IDA PMID:29111974; IEA
- TBPL1 (TATA-box binding protein like 1): enables, IDA (has input NF1) PMID:15767669

Genes annotated directly: enables, IEA (6):
- GBX2 (gastrulation brain homeobox 2)
- REST (RE1 silencing transcription factor)
- EZH2 (enhancer of zeste 2 polycomb repressive complex 2 subunit)
- AR (androgen receptor)
- CEBPB (CCAAT enhancer binding protein beta)
- PAX6 (paired box 6)

Complexes and other annotated entities (3):
- Negative cofactor 2 transcriptional regulator complex: enables, NAS PMID:11461703
- General transcription factor complex TFIID: enables, IDA (has input CCND1) PMID:25412659
- General transcription factor TFIIB-TBP complex: enables, IPI PMID:10619841

Identifier: GO:0000979
Parent terms: is a RNA polymerase II transcription regulatory region sequence-specific DNA binding; is a core promoter sequence-specific DNA binding
